Huntington's disease
Homo sapiens, Rat Genome Database disease ontology annotations

A neurodegenerative disease that has material basis in autosomal dominant inheritance and is characterized by unwanted choreatic movements, behavioral and psychiatric disturbances and dementia and has material basis in expansion of CAG triplet repeats (glutamine) resulting in neuron degeneration affecting muscle coordination, cognitive abilities.

Identifier: DOID:12858
Synonyms: HD; Huntington's chorea; Huntington chorea; Huntington Chronic Progressive Hereditary Chorea; Huntington disease; juvenile Huntington disease
Parent terms: is a choreatic disease; is a dementia; is a cognitive disorder; is a basal ganglia disease; is a Nervous System Heredodegenerative Disorders
Child terms with annotated genes: Huntington's disease-like 1 (1)
Evidence codes: EXP inferred from experiment; IAGP association of genotype and phenotype; IDA direct assay; IEP expression pattern; IMP mutant phenotype; ISO sequence orthology; ISS sequence or structural similarity

Genes annotated directly (148):
- ABAT (4-aminobutyrate aminotransferase): IDA PMID:6237280 | treatment, ISO PMID:152600
- ACHE (acetylcholinesterase (Yt blood group)): IEP PMID:2953866
- ADIPOQ (adiponectin, C1Q and collagen domain containing): ISO PMID:19124532
- AGTR1 (angiotensin II receptor type 1): IEP PMID:8666063
- AIFM1 (apoptosis inducing factor mitochondria associated 1): EXP from CTD PMID:12930891
- APOA4 (apolipoprotein A4): IEP PMID:21297956
- ATF2 (activating transcription factor 2): IEP PMID:15878807
- ATF5 (activating transcription factor 5): EXP from CTD PMID:28861715
- ATRX (ATRX chromatin remodeler): ISO PMID:22240898
- BAG1 (BAG cochaperone 1): treatment, ISO PMID:18400759
- BAX (BCL2 associated X, apoptosis regulator): ISO PMID:11299004 | treatment, ISO PMID:18938217
- BCHE (butyrylcholinesterase): IEP PMID:2953866
- BCL2 (BCL2 apoptosis regulator): ISO PMID:11299004
- BDNF (brain derived neurotrophic factor): IEP PMID:18093249; ISO PMID:19499586 | treatment, IMP PMID:17885687
- CASP3 (caspase 3): IEP PMID:15668790 | treatment, ISO PMID:10888929
- CASP8 (caspase 8): IEP PMID:10197541
- CASP9 (caspase 9): severity, IEP PMID:12095160; ISO PMID:12095160
- CAT (catalase): ISO PMID:19445928
- CEBPA (CCAAT enhancer binding protein alpha): ISO PMID:17213233 | treatment, ISO PMID:21651979
- CEBPB (CCAAT enhancer binding protein beta): ISO PMID:14749423
- CHAT (choline O-acetyltransferase): ISO PMID:16987871
- CIB1 (calcium and integrin binding 1): ISO PMID:24324398
- CNR1 (cannabinoid receptor 1): EXP from CTD PMID:20929960
- CNR2 (cannabinoid receptor 2): ISO PMID:19115380
- CNTF (ciliary neurotrophic factor): ISO PMID:12040055 | treatment, IMP PMID:9121555
- CREB1 (cAMP responsive element binding protein 1): ISO PMID:11967539; ISO PMID:16420411
- CREBBP (CREB binding lysine acetyltransferase): IEP PMID:11264541 | disease progression, ISO PMID:20448484 | treatment, ISO PMID:19291221
- CTSH (cathepsin H): IEP PMID:7561949
- CYCS (cytochrome c, somatic): severity, IEP PMID:12095160
- DGCR5 (DiGeorge syndrome critical region gene 5): IEP PMID:22202438
- DIABLO (diablo IAP-binding mitochondrial protein): EXP from CTD PMID:12930891
- DLG4 (discs large MAGUK scaffold protein 4): ISO PMID:24728190; ISO PMID:25568121
- DNAH6 (dynein axonemal heavy chain 6): treatment, ISO PMID:24282028
- DRD1 (dopamine receptor D1): ISO PMID:12111832; ISO PMID:16905556; ISO PMID:18815258
- DRD2 (dopamine receptor D2): ISO PMID:12111832; ISO PMID:16905556
- DRD3 (dopamine receptor D3): ISO PMID:12111832
- DRD5 (dopamine receptor D5): ISO PMID:12111832
- DUSP1 (dual specificity phosphatase 1): treatment, ISO PMID:23392662
- E2F1 (E2F transcription factor 1): IEP PMID:18768156
- EGFR (epidermal growth factor receptor): ISO PMID:12890790
- EGR1 (early growth response 1): ISO PMID:12191502
- EIF2AK2 (eukaryotic translation initiation factor 2 alpha kinase 2): IDA PMID:11468270; IDA PMID:15567511; ISO PMID:11468270
- ELK1 (ETS transcription factor ELK1): IEP PMID:20126313
- EP300 (EP300 lysine acetyltransferase): ISO PMID:12586550
- F2 (coagulation factor II, thrombin): IEP PMID:21297956
- FAAH (fatty acid amide hydrolase): EXP from CTD PMID:20929960
- FAS (Fas cell surface death receptor): IEP PMID:11054182
- FASLG (Fas ligand): IEP PMID:11054182
- FOXP1 (forkhead box P1): IEP PMID:16405510; ISO PMID:16405510
- GAPDH (glyceraldehyde-3-phosphate dehydrogenase): ISO PMID:26268247
- GDNF (glial cell derived neurotrophic factor): EXP from CTD PMID:16943855
- GIT1 (GIT ArfGAP 1): IEP PMID:15383276
- GJA1 (gap junction protein alpha 1): IEP PMID:10873295
- GLUL (glutamate-ammonia ligase): IDA PMID:3159462; IDA PMID:6237280
- GPX1 (glutathione peroxidase 1): IEP PMID:18588971
- GPX6 (glutathione peroxidase 6): IEP PMID:18588971
- GRIK2 (glutamate ionotropic receptor kainate type subunit 2): onset, IAGP PMID:10522893
- GRIN2A (glutamate ionotropic receptor NMDA type subunit 2A): ISO PMID:17409241 | onset, IAGP PMID:15742215; IAGP PMID:17569088
- GRIN2B (glutamate ionotropic receptor NMDA type subunit 2B): ISO PMID:17409241 | onset, IAGP PMID:15742215; IAGP PMID:17569088
- GRM5 (glutamate metabotropic receptor 5): disease progression, ISO PMID:15306259 | treatment, ISO PMID:23489026; ISO PMID:24282028; ISO PMID:25160573
- GSR (glutathione-disulfide reductase): treatment, ISO PMID:11490092
- HAAO (3-hydroxyanthranilate 3,4-dioxygenase): ISO PMID:2527078
- HAP1 (huntingtin associated protein 1): ISO PMID:22402331; ISO PMID:24324398 | onset, IAGP PMID:18192679; IAGP PMID:20512606
- HDAC1 (histone deacetylase 1): ISO PMID:22918830; ISO PMID:22965876
- HDAC3 (histone deacetylase 3): ISO PMID:22918830; ISO PMID:22965876
- HDAC7 (histone deacetylase 7): ISO PMID:21118817
- HMGCR (3-hydroxy-3-methylglutaryl-CoA reductase): ISO PMID:17702587
- HNMT (histamine N-methyltransferase): IEP PMID:21106039
- HPCA (hippocalcin): IEP PMID:19686238
- HSF1 (heat shock transcription factor 1): IMP PMID:16051598; ISO PMID:19443488 | treatment, ISO PMID:24381308
- HSPA8 (heat shock protein family A (Hsp70) member 8): ISO PMID:22171050
- HTRA2 (HtrA serine peptidase 2): ISO PMID:18662332
- HTT (huntingtin): EXP from CTD PMID:15218539; IAGP from OMIM; IAGP PMID:21163446; 7 more | onset, IAGP PMID:8242074 | treatment, IMP PMID:17940007
- IFT57 (intraflagellar transport 57): ISO PMID:25989602
- IFT88 (intraflagellar transport 88): ISO PMID:25989602
- IGF1 (insulin like growth factor 1): ISO PMID:23384443; ISO PMID:25140802 | treatment, IDA PMID:15371744
- IGF1R (insulin like growth factor 1 receptor): ISO PMID:25140802
- IL6 (interleukin 6): treatment, IMP PMID:11860469
- IL6R (interleukin 6 receptor): treatment, IMP PMID:11860469
- IP6K2 (inositol hexakisphosphate kinase 2): EXP from CTD PMID:21652713
- ITPR1 (inositol 1,4,5-trisphosphate receptor type 1): ISO PMID:19193873; ISO PMID:21145001; ISO PMID:9761455
- KDM5C (lysine demethylase 5C): IEP PMID:23872847
- L1CAM (L1 cell adhesion molecule): ISO PMID:17093074
- LEP (leptin): ISO PMID:19573560
- LINC00342 (long independently transcribed non-coding RNA 342): IEP PMID:22202438
- MAOA (monoamine oxidase A): EXP from CTD PMID:21075085
- MAOB (monoamine oxidase B): EXP from CTD PMID:21075085
- MAP2 (microtubule associated protein 2): IEP PMID:20092829
- MAP3K5 (mitogen-activated protein kinase kinase kinase 5): ISO PMID:19646509 | onset, IAGP PMID:18327563 | treatment, ISO PMID:19646509
- MBP (myelin basic protein): ISO PMID:21906685
- MEG3 (maternally expressed 3): IEP PMID:22202438
- MIR132 (microRNA 132): ISO PMID:21035445
- MIR22 (microRNA 22): ISO PMID:21035445
- MIR222 (microRNA 222): ISO PMID:21035445
- MIR29C (microRNA 29c): ISO PMID:21035445
- MIR448 (microRNA 448): ISO PMID:21035445
- MMP9 (matrix metallopeptidase 9): ISO PMID:21175737
- MSH2 (mutS homolog 2): onset, ISO PMID:12554681
- MT-CO2 (mitochondrially encoded cytochrome c oxidase II): severity, IEP PMID:20660112
- MT-ND3 (mitochondrially encoded NADH dehydrogenase 3): ISO PMID:20480544
- MTNR1A (melatonin receptor 1A): IEP PMID:21994366 | treatment, ISO PMID:21994366
- NAPEPLD (N-acyl phosphatidylethanolamine phospholipase D): ISO PMID:23659592
- NCOR1 (nuclear receptor corepressor 1): IEP PMID:10441327
- NEAT1 (nuclear paraspeckle assembly transcript 1): IEP PMID:22202438
- NFE2L2 (NFE2 like bZIP transcription factor 2): ISO PMID:24008671
- NFKB1 (nuclear factor kappa B subunit 1): severity, ISO PMID:11211235
- NGFR (nerve growth factor receptor): IEP PMID:18093249
- NOG (noggin): treatment, IMP PMID:17885687
- NPY (neuropeptide Y): ISO PMID:1710657; ISO PMID:23697793 | onset, IAGP PMID:24121255
- NPY2R (neuropeptide Y receptor Y2): onset, IAGP PMID:24121255
- NRF1 (nuclear respiratory factor 1): ISO PMID:20529956 | onset, IAGP PMID:21595933
- OGG1 (8-oxoguanine DNA glycosylase): EXP from CTD PMID:19857538
- OPTN (optineurin): IEP PMID:22318854
- PARP1 (poly(ADP-ribose) polymerase 1): IEP PMID:15668790
- PCP4 (Purkinje cell protein 4): IEP PMID:9697113
- PDE9A (phosphodiesterase 9A): treatment, ISO PMID:25315303
- PLCB3 (phospholipase C beta 3): ISO PMID:22917585
- POLR2A (RNA polymerase II subunit A): ISO PMID:20089533
- PPARD (peroxisome proliferator activated receptor delta): ISS from MouseDO
- PPARGC1A (PPARG coactivator 1 alpha): IAGP PMID:22589246; IEP PMID:17018277; ISO PMID:17018277; 2 more | onset, IAGP PMID:19133136; IAGP PMID:21211002; IAGP PMID:21595933; 1 more | severity, IEP PMID:21757867; ISO PMID:17018277 | treatment, ISO PMID:20736066; ISO PMID:21493629
- PPP1R1B (protein phosphatase 1 regulatory inhibitor subunit 1B): ISO PMID:18502785
- PPP1R9A (protein phosphatase 1 regulatory subunit 9A): IEP PMID:20089533; ISO PMID:20089533
- PPP3CA (protein phosphatase 3 catalytic subunit alpha): ISO PMID:19733666
- PRKAA1 (protein kinase AMP-activated catalytic subunit alpha 1): IDA PMID:21768291; ISO PMID:21768291
- PRKN (parkin RBR E3 ubiquitin protein ligase): ISO PMID:19464273
- PSMB9 (proteasome 20S subunit beta 9): IEP PMID:14684867
- PTGS2 (prostaglandin-endoperoxide synthase 2): ISO PMID:21362433
- QPRT (quinolinate phosphoribosyltransferase): ISO PMID:2527078
- RCAN1 (regulator of calcineurin 1): EXP from CTD PMID:19270310
- SETDB1 (SET domain bifurcated histone lysine methyltransferase 1): IEP PMID:17142323
- SIN3A (SIN3 transcription regulator family member A): IEP PMID:10441327
- SIRT1 (sirtuin 1): IAGP PMID:9949199; IEP PMID:18538940; ISO PMID:22179316
- SLC18A3 (solute carrier family 18 member A3): IEP PMID:16987871
- SLC1A2 (solute carrier family 1 member 2): IEP PMID:9100675; ISO PMID:17409241
- SLC29A1 (solute carrier family 29 member 1 (Augustine blood group)): EXP from CTD PMID:27567601
- SOD2 (superoxide dismutase 2): susceptibility, ISO PMID:11161607
- SRSF6 (serine and arginine rich splicing factor 6): IEP PMID:25038828
- SYNE3 (spectrin repeat containing nuclear envelope family member 3): IEP PMID:22202438
- TBP (TATA-box binding protein): severity, IEP PMID:12531510
- TFAM (transcription factor A, mitochondrial): IAGP PMID:21595933; ISO PMID:20529956
- TIMP2 (TIMP metallopeptidase inhibitor 2): IEP PMID:12614934
- TRIP10 (thyroid hormone receptor interactor 10): IEP PMID:12604778
- TUG1 (taurine up-regulated 1): IEP PMID:22202438
- UCP1 (uncoupling protein 1): ISO PMID:17055784 | treatment, ISO PMID:20561979
- UCP2 (uncoupling protein 2): IEP PMID:23029535
- XPO5 (exportin 5): ISO PMID:21035445
- ZDHHC13 (zDHHC palmitoyltransferase 13): ISS from MouseDO
- ZDHHC17 (zDHHC palmitoyltransferase 17): ISS from MouseDO

Shown not to apply (3):
- HAP1 : no association, IAGP PMID:18192679; IAGP PMID:22698993; IAGP PMID:26000918
- NPY : no association, IAGP PMID:24121255
- PPARGC1A : no association, IAGP PMID:19133136

Further genes annotated to more specific terms (1):
- PRNP (prion protein (Kanno blood group))
